intermediate stratum of r8BI
Mus musculus (genes given as human orthologs), Harmonizome dataset Allen Brain Atlas Adult Mouse Brain Tissue Gene Expression Profiles

Set type: tissue
Association: gene-tissue associations by differential expression of gene across tissues
Measurement: gene expression by in situ hybridization

High expression (1049):
RSPO3 MRPL30 BTBD6 POLR3A MCM9 TMED5 GEMIN5 SLIRP SYCP3 GIMAP8 TYR AURKB DDX11 NODAL PTGDR2 TAAR2 TWNK IFT22 SPATA32 TMC4 ZP2 PDE8A CABP4 ERAS CCDC66
MC3R TEAD4 DMBT1 C16orf78 CD5 OLIG3 ST8SIA4 MINDY1 RCL1 GTF3A TNNT2 NPVF PTPRT SGF29 ETV3 ZNF597 SRP54 IL12RB1 KLHDC10 NUDT18 TADA2B BPIFA3 PLEKHA8 BORCS8 GREB1L
NUDT22 NDUFAF2 HOGA1 EMD HELZ MARCHF10 ARMCX5 CASP8AP2 TEX28 RTL5 FAM174A HILPDA H3C8 PARVB COPS9 ZNF408 KRT35 ZNF665 UTP14C YJU2B PATL2 KCNA3 KIF26B SHE DMRTA1
AQP11 FBXO17 ANKRD61 CNDP1 GPER1 KCP SPSB1 LY6G6D RPUSD4 FBXL21P PMEL YTHDC2 SLC39A9 TAF11 XPNPEP2 WDR81 ENTREP1 FCF1 IFT74 GRB14 LRRIQ4 HMGB4 DIS3L ALX1 IHO1
TRPV1 CEP164 CABYR RBBP5 AXIN1 UCK1 TANGO6 B4GALNT2 FAM170B SUPT16H DCUN1D1 CHM FAM111A VEGFB BIN1 RASGRP3 TADA3 WNT2B MLXIP PTDSS1 HMX1 RAN FASTKD2 PLA1A NUS1
FIG4 GLRX CCDC110 DERL3 NRG3 NRCAM PLEKHS1 ACACA OR10V1 TBATA JAK3 TAS2R38 MAP4K5 AKT1S1 PRODH2 PPP2R1B LILRB4 TMEM52B MSH6 CMSS1 CD109 PGCKA1 IFNGR1 USP49 FBXW2
MOSPD3 MRPL33 BBC3 FAM217A SERAC1 SKA1 STX17 LRP11 MAD1L1 FBXO28 SYCE2 TLE5 TMEM150C DDR1 CCDC34 WDR70 TLCD3A APBB3 MUS81 LVRN TBX21 WNT4 TAFA5 SLC35F6 NEK3
C18orf32 APOL6 SHOC2 C1orf210 TTC34 COPG2 SPOPL C2orf42 CSK TMEM169 VPS35L RNF6 CTSW TMEM192 BMPR2 YPEL5 GRAMD2B ZDHHC21 ZBTB42 C10orf62 MIF SRP68 IRGQ ELF4 INO80D
SCN9A TTC9 BATF2 CPTP C3orf38 THADA IPMK TBKBP1 ZNF513 CCNDBP1 SNF8 SLC10A5 MOK SLC35H1 OR13A1 LRRC72 DHX37 SLC23A3 SNCG SCTR C8orf74 PHKG1 SAMD15 TIE1 CIB3
SPOCK2 COLEC11 CD80 ZNF786 ANGPTL2 RTL3 TAF1B KPLCE ENPP5 GHR MTOR UBE2W DSG2 POLR1C GNG11 POU4F3 SH3RF3 KRT4 CDCA4 TUBE1 TRAF7 PRORP OR2C1 DPEP3 DCDC1
RNF222 BCAP31 THY1 PAPSS2 GARNL3 IRGM C10orf71 PIK3C3 PEX11B EIF3F TMEM250 SRARP ASB11 CLDND2 PPP2R3C ISCU IDH3G ENGASE NMRK1 JKAMP NDUFAF1 DENND2C SYP FAM170A SMAP2
DUS4L FSIP1 UBE3C SLC35B3 UTS2B DEPDC7 MPND PPFIBP2 TMEM60 CIMAP1A MSGN1 GAB1 MSH4 XK KLHL18 CCT8 TRAK1 CENPK RUVBL1 SLC33A2 ABHD10 PIK3CA TCEA3 BICD1 NKPD1
AP1G1 HSPA12B ATP6V1H DPYSL4 ACTR5 LRRC73 MAP3K11 GSX2 DNAH11 TMF1 PAX4 MRTFA PLSCR5 SAXO1 CRH MGAT4B MTR CD302 ESF1 PPP1R3A CCNH KLHL26 IRAK1 ABRAXAS2 BPNT2
ITGAE TTC1 KLHL25 EPPK1 GP9 PIK3R3 GGT6 ATP5PB SYT8 DDX60 TOP2A ATP6V0B SPN GBA1 ACSM4 OVCA2 EPRS1 USP18 NOX3 CCDC90B STK38L C2orf81 PRPF40B VRTN TFDP2
PSPN PSTPIP2 ZHX1 AWAT1 KREMEN2 RGS19 UCP3 PRSS35 RPF1 SIGLEC8 SLC27A2 ETAA1 R3HCC1L TNFRSF12A VDAC1 GML SIGMAR1 RAB7A TSHB LIN9 RHOT1 ZNF251 PRKAA1 S100A5 SLCO2A1
BIVM BDKRB2 METTL26 CDC50B ARL5B MTF1 DUT ASB2 SETD7 RAB3GAP1 UBE2V2 LIG1 TIMM22 C9orf72 SCARB2 FGFBP3 MISO1 DIO1 SPRR1A UBE2Z AURKA ATP6V1A QPRT NDUFV2 TMEM139
KCNMB2 PCLAF TMT1A PUS3 RBIS CS ENO1 F11 DOK4 OS9 C6orf118 LCP2 TRPM1 SNTA1 ARHGAP35 GPATCH2L RUSF1 STK35 SGSM3 MOCS2 SLC6A15 BEX3 SLC35B4 REEP1 TMEM230
ELMOD3 KAT5 CD164 CDC42BPB LIN52 WDR89 FXR1 PTCRA SNAP91 PKD1L2 CSGALNACT2 SULT4A1 PHYKPL GPRIN2 GBE1 ANGPTL6 TIPARP PEX11A KLHL12 MSMO1 BHMT2 IL10RA MARS1 PDPN FJX1
SMG8 FMN1 PGC SMCO2 GJD2 LRRC8C ATP5F1C FAM89A GREB1 SELENOV ISCA2 SMU1 PARPBP EIF3D TPCN2 TAGLN3 KCNG1 TYW3 SCPEP1 ABTB2 TUBB1 YWHAB NCS1 TMUB2 FBXO44
ATP5F1A ZW10 STX18 CCDC185 VEGFD MTAP POPDC2 DNAH9 TRAF3 ARHGEF17 CLINT1 FOXO4 DSE SEMA4F RPP30 RRAS SZT2 MAP3K20 SPATA7 CDC16 FANCA FAM209B PPY TRIB1 VCP
GUK1 ARL2 EIF5 JMJD8 GALNT1 HMCES SECISBP2 PNLIPRP1 NR1D1 EPGN ADCY3 PSMD1 CLK2 PLK3 ARSA HPX UBR4 S1PR4 FECH SLC25A11 FGGY ATP6V0E2 ERVFRD-1 GPX2 CAPN3
MGARP PRAF2 RGN UPF3A MS4A6A MDH1B CSNK1G2 UNC93A SURF1 SLC35A5 FADS3 ZNF654 EIF4G3 SMOC2 BCL2L1 MON1A EIF4ENIF1 PADI2 PTK7 EPB41L3 VSIG1 EEF2 APAF1 GAS2L1 EPS15
EMC10 KLHL38 FAM163A RRP15 NDUFA9 UAP1 GGCT KLF6 CPSF2 PHLDB2 NDUFA8 RHOJ DPM2 POC1B COL2A1 ABCB8 IMPG2 TRMT10A YPEL4 ELOC CHMP3 MAGEB18 ZNF839 YWHAH C1QBP
SSNA1 UROD PSMC6 COX6A1 GBP2 GPR183 SLC1A7 WDFY4 TRIP13 PHKB NFE2L2 AIF1 BICC1 MOCOS GUCY1A2 LIPT2 MRPL19 RBMS1 ZNF112 SPATA20 ARL8A DRAXIN IFT70B PSMA7 SEC31A
FAM221A FOXI2 ESS2 LHX5 CDKN2B TGM4 SLC7A1 KLHL15 KLF1 AURKAIP1 BEND3 ZBTB6 NACC1 MTMR2 APOB GABRG1 USP5 ALDH1A3 MAPK9 PMM1 HMX3 PHB1 CRLF2 FBXL17 MYC
TAOK2 MMP19 LRRC34 ZNF585A NT5C PITPNM3 OR1M1 C16orf86 SLC35B2 RASSF5 EMILIN3 PREP WFIKKN1 PRSS42P OAZ2 COX7B LPIN1 SNX19 COPRS ADM KIF2A DYNC1LI2 MSH3 THUMPD2 SERPINF1
SH3BGRL2 MTMR3 ATP6V1F FFAR4 FUT4 RBFA CCDC8 SPACA7 GPR26 ANO2 ZNF395 LRRC15 FOXR1 PHF20 DDX1 FDPS CSDE1 PARN CLTB KATNBL1 BCAR1 TRAF5 CRPPA CDKAL1 TRMT5
TFPI ATXN7L3 LRRC10B SDHD RAB11FIP5 MATCAP2 METTL22 CDK5RAP1 RBBP4 TASL SCN10A CHRNA7 OFD1 ZFTRAF1 SPRYD4 MR1 SPATA3 CYP2C18 TTBK1 TMEM171 PRRX2 LHFPL3 RBM4B PGP FSHB
BRAT1 CD84 TMEM114 ATP2C2 ALOX5 RANBP1 SCRN3 SMG9 ZSCAN12 ING1 GFI1B DBNL EIF4EBP3 PLD2 ACSL1 DCTD SAG MAST4 BEAN1 COL22A1 DCK PAQR7 SNX27 MBOAT1 TAT
SFR1 DNAJB4 NME2 ZC3HAV1L REM1 INSIG1 PSENEN SLC16A10 KIF1A C21orf91 MFSD6 MCM8 MED19 OAS3 PIGW NDST2 VNN1 IPO8 PRPH2 THOC5 SHANK2 OCM DDT HACD1 PRKDC
STX19 SLC25A25 COG6 POU4F1 TCFL5 BIN3 GATAD1 RBM19 HEMK2 MDGA1 MYBL2 CTBP1 PNPLA7 RNF144A PHAX TTC27 TEDC2 PFKFB1 RANBP3 VCPIP1 PRKAB1 PDE4B TRMT11 RAB2A IL6R
WNT1 ADAMDEC1 MCM3 KCNJ12 MFAP4 DCAF8 GPR37 SMIM23 HDHD3 USO1 TJP3 ZNRD2 ADAMTS10 TGFBR3 KLHDC2 CHP1 GPHB5 ZHX3 CLCN3 KGD4 SPINT4 CNTN1 CD164L2 SPACA4 NUP133
SAT2 DNAI7 DLGAP3 PAQR8 DRAP1 ZFP3 RAB34 CCER1 LRRC8A CDC42EP5 OXSR1 HGH1 PYGO2 TLE6 TBC1D15 NSUN6 STK3 CISD1 CCM2 PRPSAP2 C22orf23 TENT5D ERBIN UQCRFS1 TCF19
LMOD3 FBXL13 TNNI3K MED18 SLU7 BCAS2 RGS17 NOD2 TMC2 COQ5 APC2 TMCO5A MICU3 IL1R1 SCN7A FBXW9 RTL8C REG3G C11orf97 DND1 LRRC49 ROMO1 SLC12A4 PCSK4 PRRG4
ADAM19 SUPT3H PRDM10 PIP4P2 HDHD2 SHISAL2B PEAR1 ZNF579 NT5M WNT10B MCRIP2 PRDM5 NDUFS8 FRMD4B STRA13 PTPRR ARHGAP44 UBA7 MKI67 ABHD8 CHCHD4 AZIN2 GPSM3 HEXA IQCH
RTL8B APBB2 RRAGB WBP2NL CPAP WNT8B MRPL39 FAM171A2 HEATR6 IQCJ LMX1A LMNTD2 STIP1 AARD LPAR6 CLEC14A KIRREL2 TMEM218 CNIH3 NDUFA2 CCT3 ZDHHC5 WNT3 ODF2L SPRYD3
ZNF341 CLSPN PMPCA SLC4A8 BCAS3 TRAF4 DMBX1 SETBP1 TSPAN11 PSKH1 ZDHHC22 ANKRD55 BACH2 PLCL1 ANAPC2 ZNF382 MAPK11 SC5D SACK1E TAAR5 GDAP2 RNF7 FRS3 EXOC3L2 IFNK
HYAL2 GPR45 STAT1 INVS HSPD1 SLC22A15 EPB41L1 SPMAP2 TTLL12 KLHL24 TMEM179B TMEM43 DNAJB12 HMGA1 RTN2 CLASP1 ALPK3 RNF183 NSRP1 FIGNL1 IRF7 IFNG ZNF827 SMIM12 RAB13
MFSD2B IL20RA NEURL1B FOLR2 PHOX2A RAB6B ACTR3 TMEM225 BARX2 ADSS2 NOC3L OLFM4 FGF13 NR2E3 ADAMTS13 ATP5MF-PTCD1 FBXO7 NAALADL1 BRICD5 RNF213 MBD3L1 KATNB1 RHAG INTS11 CCDC134
AQP9 GARIN5A CFAP96 ACP6 ALG9 DUSP28 AIFM2 BCAT2 LOC100505478 EVX1 REEP6 NFE2L1 FAM124B BTD RIT2 ADORA3 PRSS38 KANSL2 NOL7 ASB6 ELAPOR2 TFRC AMPD2 RNASEH2C ANKRD46
RAP2C KCNK13 MPP1 LAMTOR2 NR4A2 UTP3 ABCA4 GTF3C6 TMEM201 RHOV SCEL SLC6A9 HLX RARA GOT2 BLTP3A ARRDC2 OSGIN1 CRTAC1 C1GALT1 LRR1 PSMD13 PPIL4 PPCS AGPAT3
PLCXD2 APLP1 TNF MRPS25 MID1 UVSSA HOXD10 INSR AGPAT2 NR2C1 LRMDA AFM HEATR5A GTF3C4 NEGR1 TRAPPC3L PTPN18 YTHDF2 PLA2G4D ATOSB MYPOP POP7 HSF4 KIN

Low expression (546):
HACL1, ETV4, EMILIN1, TMEM174, UNC45A, ZNF426, MYOG, SIX5, DCLRE1A, FBXO4, TBC1D10A, VWA3B, OLFML3, SESN2, TREM2, SNX24, NAA35, SOWAHD, PIK3R6, MRPS17, WHR1, DNASE1L3, AMOTL2, NGEF, METAP2,
EIF4EBP1, CNFN, PARP2, C11orf68, UNC13B, TRIM40, C1QA, CEMIP, PPP1R16B, ZDHHC6, EPB41L2, GATA5, PCNX4, ERRFI1, MMRN1, HSF5, CCAR2, MYT1L, BCAR3, WIPI1, DNAJC28, AGBL5, CDH15, CHRDL1, ELL,
KLF5, CENPE, USP51, VOPP1, NUP88, SQOR, CHRNA10, CHRNE, WDR83, MTMR4, CDC42SE1, BCL2L14, SLC6A1, ASRGL1, EXOC3L4, MSR1, SAA2-SAA4, SIGLECL1, MAFF, AGPAT1, KCNK4, TAF3, APOH, PCDHGA8, HSD17B4,
LCN8, EYA3, SPTBN1, BAZ1B, MFNG, NCOA1, ITGB7, UACA, PRDM16, ELP6, WASF2, C7orf25, CRY1, ELMO2, APOLD1, CILK1, ZCWPW1, GTF2A1L, IFFO2, SMARCD1, DHRS11, MAP10, NNAT, PTHLH, OSBPL2,
DCTN5, EMSY, GIMAP6, MYNN, SNX18, METTL25B, GCLC, NME6, B2M, CDT1, PER2, KCNK16, LARGE2, FAM133B, CD38, ZIC2, CDC40, VMAC, RPL37, SOX18, KRT79, HNRNPLL, POGK, TMEM63C, HMG20A,
PTPN21, BLNK, UBL7, SYS1, SND1, VPS45, WNT3A, RNF141, LRRTM1, EDNRB, TNRC18, TNPO1, CABP5, SLC17A9, POLA2, OTUD6A, SOBP, EPYC, DCAF12, STAT5B, CYB561, ARHGAP31, PIWIL2, DNAI4, KIF2B,
TARDBP, NAGPA, ZDHHC7, AMZ2, MUC15, PDE5A, MED13L, SUGP2, IFRD2, PLAGL1, MYCL, CAVIN3, RSPH4A, EGFR, CCDC166, CPED1, TCF4, NUSAP1, GEN1, FMOD, CCNK, AIDA, UQCRC2, CLK4, CCDC59,
LZTR1, PDZD11, COMMD7, HEY2, TMC8, FN1, HTRA3, SLC27A1, GRK4, FZD7, RFX4, IFIT1, ACR, PCDHGB6, SMARCAD1, ESAM, KCNIP3, FAT4, CSTF3, MYF6, TMEM167B, GLOD4, PGLS, DHX57, UQCC4,
CSPG4, SH3RF2, GKN1, BANP, TMEM263, KCNH5, SPTBN4, TMEM245, SLC35D3, RMI1, PCDHA7, SEC61A1, TNFRSF1A, ZNF416, TIA1, USP24, ORAI3, PCDHGB5, MIF4GD, SERTAD3, MPV17L2, FAM20A, TJP2, RNF8, DUSP29,
CD47, DCHS1, PITX2, SAMD8, IFRD1, OXGR1, LDB2, KLHL42, VSIR, MRC1, LAMA5, SDCCAG8, LDHC, CDK5R2, BCCIP, HES5, FBXL7, GRIA2, FAM81A, KALRN, PLCG1, BTBD2, SIRAL2, CA4, MOXD1,
ICAM5, C9orf152, ABHD13, SIKE1, BHLHA9, SDHAF2, KCNK15, IQGAP3, ARHGAP1, TTC23L, MSANTD1, RNF133, TMEM222, NFIX, ATN1, FGFR4, VRK2, GMNC, COL1A2, DCPS, SOX17, TMEM100, CDC27, TECRL, BLK,
CBFA2T3, SLC25A23, POLM, AOAH, KCNF1, OOEP, PRPF19, CNIH4, HS2ST1, NUP107, FXR2, LENEP, TRMT10C, SAPCD2, PSMC3IP, CPA2, CTPS2, CNTROB, POP4, ENPP1, INTS14, THBS4, MAN1C1, RBM10, SLC25A18,
KDELR1, MACROH2A1, SSUH2, CALR, KCTD13, PTPRZ1, KLF2, RASL12, FLNC, IFIT1B, RETSAT, GTF2A1, PTN, RNF114, POU2F2, OPN4, SLC71A2, MED25, KCNJ4, PHKA1, EXOSC10, CTXN1, ZWILCH, TM4SF20, PCED1A,
AP1M2, CCL25, CHRND, CACFD1, KIRREL1, OR4D6, DLG1, COX17, KIRREL3, ZMYND10, PRRT4, RHBDD1, WNT10A, RNF135, SVEP1, DSCC1, OR14J1, CENPT, SOX2, SLC46A3, TRPS1, SLC30A1, HHIPL2, DUOX1, STX3,
ACOT2, GNB1L, A4GNT, GPX8, DHRS7B, C2orf80, ERLIN2, ACTRT2, DSC3, PLA2G2F, NOP2, SOCS4, RPL21, RBM8A, CTSA, ATP13A1, MYO3A, TAF4, N4BP2L2, SCARF1, C1QC, WBP11, MAD2L1BP, PARP6, HNRNPH3,
RRS1, AREG, EFNA1, CPT1B, MOSPD2, GRIN2C, TACC3, ELK4, GRIK2, KIAA1191, PKDREJ, RBP3, GRIN1, PABIR1, TEX9, CAPG, PNPLA1, PABPN1, CCND2, TRANK1, PLEK2, THBD, DCLK2, PRPF6, JAZF1,
MON1B, SLC25A45, TRPA1, SIGLEC1, BRMS1, CIRBP, TSPAN15, ITPRIPL2, BCL9, PCED1B, CXCR5, SPON1, SLC38A11, TRPM7, SLITRK5, SMTNL1, GSK3B, GLRX2, XRCC2, DERL1, KCTD11, TMEM132A, TMEM229A, PLXNB2, ZDHHC23,
NDFIP1, PPDPF, TUBGCP2, MICOS13, NCAPH2, FBXO21, CFAP410, RAD21, ZNF777, HMGN1, TEX56P, FAM32A, AMN1, BAHCC1, GIT2, GAPT, EPHA10, SYT17, API5, ADGRF5, KCNJ9, PDX1, NDEL1, KY, CYREN,
ZNF717, UGT1A1, ETF1, DYNLT1, ERLEC1, ARID4A, FAM20B, ATF7IP, CHMP7, ATAD3A, VPS37D, ID3, RHOBTB3, TMPRSS15, SDC3, SLFN12L, ARL13B, OSER1, CCDC51, SLC50A1, SLC35G6, EHBP1, HIGD1C, EDEM2, MAT2A,
LUC7L3, DOCK2, LYSMD4, LPP, NFKBIL1, LRRC40, TRPM8, SET, MFGE8, ST14, PSORS1C2, GPR151, LDLRAD3, ARHGEF18, RPL22, TLX1, FAM161B, PLEKHH2, COPG1, FGFBP1, C1QTNF4, RTN4, PIM1, DNAJB8, DCLK1,
GDF6, FOXD1, VASH1, HOATZ, PSD2, ZP1, TPGS1, THYN1, PTDSS2, CDX1, PRMT2IP, KDM3A, INPP1, S1PR3, DNAH1, TRIM17, NUDT2, CLEC11A, SFRP5, OSBPL10, LTBP4, PPP4R3B, HVCN1, RGS13, EEPD1,
S100A1, PALM, ANO1, SHC4, MPP3, KIF16B, PCDHGA10, CLPS, GALNT5, SRRT, ASPSCR1, DCAF12L2, POMGNT1, F2RL1, PLK2, MCL1, PIGS, MACC1, NEU3, S100A13, SERPINB9
